steroid catabolic process (GO:0006706)
Homo sapiens, miEAA, GO Annotations indirect mature

microRNAs (51):
hsa-miR-6763-5p, hsa-miR-545-5p, hsa-miR-3200-5p, hsa-miR-6083, hsa-miR-3976, hsa-miR-4725-3p, hsa-miR-7703, hsa-miR-4425, hsa-miR-6739-5p, hsa-miR-6720-5p, hsa-miR-23c, hsa-miR-148b-3p, hsa-miR-4311, hsa-miR-3123, hsa-miR-4793-3p, hsa-miR-6733-5p, hsa-miR-6780b-5p, hsa-miR-130a-5p, hsa-miR-4252, hsa-miR-6849-3p, hsa-miR-4662a-5p, hsa-miR-4705, hsa-miR-6512-3p, hsa-miR-3651, hsa-miR-6892-3p,
hsa-miR-1292-3p, hsa-miR-508-5p, hsa-miR-8073, hsa-miR-3153, hsa-miR-1264, hsa-miR-3150a-3p, hsa-miR-26b-5p, hsa-miR-23a-3p, hsa-miR-23b-3p, hsa-miR-3147, hsa-miR-624-5p, hsa-miR-3128, hsa-miR-196a-3p, hsa-let-7b-5p, hsa-miR-539-5p, hsa-miR-4271, hsa-miR-7848-3p, hsa-miR-27b-3p, hsa-miR-335-5p, hsa-miR-6857-5p, hsa-miR-450a-2-3p, hsa-miR-221-5p, hsa-miR-2110, hsa-miR-766-3p, hsa-miR-3925-5p,
hsa-miR-6810-5p
